SKA1 (Homo sapiens): relations recorded in curated interaction databases

SKA1 interacts with ACSL3 (IntAct/BioGRID) [PMID 26496610]; AMOT (BioGRID) [PMID 34079125]; ARHGEF2 (BioGRID) [PMID 29089450]; ASCC1 (IntAct/BioGRID) [PMID 26496610]; AURKB (BioGRID) [PMID 22371557]; BAG2 (BioGRID) [PMID 33961781]; BEGAIN (IntAct/BioGRID) [PMID 26496610]; BLOC1S6 (IntAct/BioGRID/HPRD) [PMID 16189514, 25416956, 31515488, 32296183, 33961781]; BTBD9 (IntAct/BioGRID) [PMID 26496610]; CCDC196 (IntAct/BioGRID) [PMID 32296183]; CCDC197 (IntAct/BioGRID/HPRD) [PMID 16189514]; CCHCR1 (IntAct/BioGRID) [PMID 26496610]; CCNF (BioGRID) [PMID 36114006]; CENPE (IntAct) [PMID 17093495]; CEP170 (IntAct/BioGRID) [PMID 26638075]; DCTN1 (IntAct/BioGRID) [PMID 26638075, 34079125]; DSC2 (IntAct/BioGRID) [PMID 26496610]; DTNB (IntAct) [PMID 31515488]; EGLN3 (BioGRID) [PMID 26972000]; ELAVL1 (BioGRID) [PMID 19322201]; FAM9C (IntAct/BioGRID) [PMID 32296183, 33961781]; FTL (BioGRID) [PMID 33961781]; GMDS (IntAct/BioGRID) [PMID 26496610]; IGHG3 (IntAct) [PMID 26496610]; ILVBL (IntAct/BioGRID) [PMID 26496610].
SKA1 interacts with INSYN1 (BioGRID) [PMID 33961781]; INTS1 (IntAct/BioGRID) [PMID 26496610]; KIAA0753 (IntAct/BioGRID) [PMID 26638075]; KIF2A (IntAct/BioGRID) [PMID 26496610]; LENG8 (IntAct/BioGRID) [PMID 26496610]; LHFPL2 (BioGRID) [PMID 33961781]; MED4 (IntAct/BioGRID) [PMID 25281560]; MIS12 (BioGRID) [PMID 22371557]; MRRF (IntAct/BioGRID) [PMID 26496610]; MYCBP2 (IntAct/BioGRID) [PMID 26496610]; NAP1L5 (IntAct/BioGRID) [PMID 26186194, 28514442, 33961781]; NDC80 (IntAct/BioGRID) [PMID 17093495, 22371557]; NUDT5 (IntAct/BioGRID) [PMID 26496610]; PCM1 (IntAct/BioGRID) [PMID 26638075]; PIPSL (BioGRID) [PMID 33961781]; PKN3 (IntAct/BioGRID) [PMID 26496610]; PPP2R2B (IntAct/BioGRID) [PMID 19156129, 28330616, 33961781]; PPP2R2C (IntAct/BioGRID) [PMID 26186194, 28514442, 33961781]; PPP2R5C (BioGRID) [PMID 26496610]; PSMC1 (IntAct/BioGRID) [PMID 26496610]; PSMC5 (IntAct/BioGRID) [PMID 26496610, 28514442, 32296183, 33961781]; PYCR2 (IntAct/BioGRID) [PMID 26186194, 28514442, 33961781]; RET (BioGRID) [PMID 26638075]; RFT1 (IntAct/BioGRID) [PMID 26496610]; S100A6 (BioGRID) [PMID 33961781].
SKA1 interacts with SKA2 (IntAct/BioGRID/HPRD) [PMID 17093495, 19360002, 22371557, 26496610, 33961781]; SKA3 (IntAct/BioGRID) [PMID 19360002, 26496610, 28514442, 31515488, 32296183, 33106477 and 1 more]; SNAP29 (IntAct/BioGRID) [PMID 26186194, 26496610, 28514442, 33961781]; SNAPIN (IntAct/BioGRID) [PMID 32296183]; SNX27 (BioGRID) [PMID 34315543]; SPC24 (BioGRID) [PMID 22371557]; SPICE1 (IntAct/BioGRID) [PMID 26638075]; SRGAP1 (IntAct/BioGRID) [PMID 26496610]; SSC5D (IntAct/BioGRID) [PMID 32296183]; SYCE1 (IntAct/BioGRID) [PMID 25416956]; SYNM (IntAct/BioGRID) [PMID 26496610]; THAP11 (IntAct/BioGRID) [PMID 26496610]; TIPARP (BioGRID) [PMID 35439318]; TNIP2 (IntAct/BioGRID) [PMID 27609421, 30561431]; TRIM36 (BioGRID) [PMID 34079125]; TUBA4A (IntAct) [PMID 17093495]; VCL (BioGRID) [PMID 34079125]; WASL (IntAct/BioGRID) [PMID 26496610]; ZMYM1 (IntAct/BioGRID) [PMID 26496610]; ZRANB1 (BioGRID) [PMID 35944360]; ZYX (BioGRID) [PMID 34079125].
SKA1 is in a complex with SKA2 (IntAct) [PMID 14681455, 21633384, 22483620]; SKA3 (IntAct) [PMID 14681455, 21633384, 22483620].